GO term: tRNA adenosine(64)-2'-O-ribosylphosphate transferase activity
Species: Candidozyma auris
Database: Gene Ontology annotations
Description: Catalysis of the transfer of a phosphoribosyl group from 5'-phosphoribosyl-1'-pyrophosphate to position 64 of initiator tRNA.
Identifier: GO:0043399
Synonyms: initiator tRNA phosphoribosyl-transferase activity; tRNA A64-2'-O-ribosylphosphate transferase activity
Parent terms: is a pentosyltransferase activity; is a catalytic activity, acting on a tRNA
Aspect: molecular function
Evidence codes: IEA electronic annotation

Genes annotated directly (1):
- B9J08_004809: enables, IEA
